CCDC159 (Homo sapiens): relations recorded in curated interaction databases

CCDC159 interacts with COIL (BioGRID) [PMID 16713569]; MBD1 (IntAct) [PMID 21653829].